Relations of Homo sapiens RPS6KB2 in MSigDB transcription factor motif sets, through Pathway Commons

RPS6KB2 has its expression controlled by PAX4.